Structure: mesenchyme of penile body
Species: Mus musculus
Database: Alliance of Genome Resources curated wild-type expression
Identifier: EMAPA:30664
Parent terms: is a male reproductive system mesenchyme; part of penile body
Aspect: anatomical structure

Genes expressed here (1):
- Ar (androgen receptor): (TS26, immunohistochemistry) PMID:11735006
